Set: Lung v1-L2-Capillary Intermediate 1
Species: Homo sapiens
Database: Enrichr library Azimuth 2023
Set type: marker genes of a cell type
Resource: https://azimuth.hubmapconsortium.org/

Genes (9):
AQP1 CLDN5 CNN3 EDN1 FCN3 HLA-E HPGD TMEM204 VWF
